# microtubule bundle

Organism: Arabidopsis thaliana
Source: Gene Ontology annotations
Aspect: cellular component
Evidence codes: IDA direct assay

An arrangement of closely apposed microtubules running parallel to each other.

Genes annotated directly (1):
- AT5G10650 (RING/U-box superfamily protein): located in, IDA PMID:32314432

Identifier: GO:0097427
Synonyms: microtubule fascicle
Parent terms: is a cellular anatomical structure; part of cytoskeleton
